NCI-H1341
Homo sapiens, Harmonizome dataset COSMIC Cell Line Gene CNV Profiles

disease: carcinoma; small cell lung cancer (lung primary) (Cell Line Ontology, CLO_0007988)

Set type: cell line
Association: gene-cell line associations by copy number variation of gene across cell lines
Measurement: copy number variation by microarray

High copy number (2):
MIR1204 PVT1

Low copy number (5):
MIR1972-1 PDPR PDXDC2P TAS2R46 DEFA10P
